Human rotavirus strain WA: curated Gene Ontology annotations
Source: UniProt-GOA
Evidence codes: IDA direct assay

receptor-mediated virion attachment to host cell (biological process, GO:0046813)
- P11193 (Outer capsid protein VP4): involved in, IDA PMID:16298987; involved in, IDA PMID:16603530
